# LINC01510 (cytosolic oncogenic antisense to MET transcript)

Organism: Homo sapiens
Source: LncTarD

Positively regulated targets (1):
- CDK14 (cyclin dependent kinase 14): Non-small cell lung cancer, ceRNA(miR-339-5p), prognosis(-);cancer progression(+); PMID 30399588
